Organism: Homo sapiens
Source: miEAA, miRPathDB GO Biological process mature

microRNAs (1):
hsa-miR-1-3p

microRNA set: positive regulation of male mating behavior
